# peroxisomal

Organism: Homo sapiens
Source: Harmonizome dataset GeneRIF Biological Term Annotations
Set type: biological term
Association: gene-biological term associations from literature-supported statements describing functions of genes
Measurement: association by literature curation

Genes (57):
ABCD1 ABCD3 ACOX1 ACOX3 AGXT AMACR BAAT BCAP31 CCDC33 CRAT CROT DAO DNM1L ECH1 EHHADH EIF5A F3 FAR1 FIS1 GDAP1 GET3 GNPAT H4C1 HACL1 HMGCL
KIFC3 LPA NOS2 NUDT12 PDPK1 PEX11B PEX11G PEX12 PEX13 PEX14 PEX16 PEX19 PEX2 PEX26 PEX3 PEX5 PEX6 PEX7 PMP22 PMVK PNPLA8 POMC PPARA PPARD PPARG
PTGS2 PXT1 SCP2 SGK3 SIVA1 SLC25A17 TRIM37
